hsa-miR-361-5p
Homo sapiens, Harmonizome dataset TargetScan Predicted Nonconserved microRNA Targets

Link: http://www.targetscan.org/cgi-bin/targetscan/vert_70/targetscan.cgi?mirg=hsa-miR-361-5p
Set type: microRNA
Association: target gene-microRNA associations predicted using nonconserved miRNA seed sequences
Measurement: association by computational motif search

Genes (352):
GSTA1, KCNA5, CDC123, KLHL7, ZDHHC13, SEC31A, RDH11, BTF3, PABIR3, NR4A2, ZNF599, ERI2, SIRT5, STK32A, GSTA2, XRCC4, MAP10, MTX3, RANBP17, TIPIN, OR6A2, PDE4D, ZSCAN32, GOLGA4, VBP1,
DDX20, MET, LGR4, SLC66A1LP, EFHC2, DNAH14, RAB28, DNAJC16, PCDHB4, UQCR11, COX7A2, PROSER3, PCDH15, ATAD1, ABHD3, EIF3A, ENDOD1, CKS1B, ANKRD16, DR1, DEXI, INTS8, GNA13, ADAM18, GEN1,
HMCES, ZNF264, EYS, DCDC1, KLRG1, ANO6, ANAPC7, ZNF460, FKBP14, ZNF492, CDC14A, ERC2, EIF1AX, BLMH, GLRX, BHMT, NAALAD2, CYYR1, CTPS2, ZNF324, RNF11, LUC7L, MB21D2, HFE, ATP1B4,
HNRNPA2B1, ELL3, MRS2, SDCBP, GDAP2, KCTD6, DENND1B, IQCH, LGSN, GIN1, ZBTB26, SLC39A9, MICU3, KCNJ3, TKTL2, CELF6, C2orf78, TKTL1, CAB39L, EDIL3, PLEKHG2, C8orf34, ZNF586, TSR1, CYB5D1,
LOC100507462, MEAF6, SYT10, PHYH, TRPC5, PM20D2, FKBP9, YTHDF1, NXPE3, SOWAHC, YIPF4, ZNF510, ELMOD1, TCEAL9, ARID2, RMND5A, SPRTN, CYP3A7, TRIM6, PPIP5K2, SULT1E1, RHOA, WARS2, LIX1, BCCIP,
SEC61A2, DTWD1, CMTM4, RORB, PCYOX1, HOMER1, CDHR3, KBTBD13, PROCR, OPTN, SLC1A3, STX7, NCEH1, MGARP, ZNF804A, ARRDC3, IFT80, RNF144A, SHISA2, SYT15, RPL22L1, ZNF490, CCDC152, SUCNR1, TFPI,
SGPP1, B9D1, LIPA, HOOK1, RAB12, ENPP4, FBXL2, FBXL3, LMOD3, SLC7A6OS, OSBPL11, POLE2, SH3BP2, C6orf58, MERTK, DPY19L4, PGBD1, MTMR10, CNOT8, PLP1, PCLO, ZNF713, ZNF451, CCT4, EML6,
AWAT2, NCOR1, SLC10A1, MIF4GD, PPP3CB, DNAAF9, ERMN, TM4SF18, CD84, MAPK9, GPC4, FGF5, RAC1, NAALADL2, PEG10, HMMR, ANKRD33, ZC3H12C, RACGAP1, FABP4, SNX3, RCN2, HMGA2, ANKLE2, CREG1,
CPT1A, COX20, DPF3, COL4A4, ROM1, MTX2, ADD3, NADK2, COQ2, CLCN6, PGBD2, GCSAM, ABCB10, RMP64, PF4, ZMPSTE24, CLIC2, STX17, CIP2A, USP8, PDE4B, CRY1, NPVF, TBC1D31, CLEC1A,
PTH, TPD52L3, ZNF572, CXADR, DENND1A, ZFP28, CLEC4E, TAF13, TC2N, GAPT, WFDC5, PPP1R9A, CCNYL1, RPS6KA6, KMT5B, RALGAPA1, HMGN4, THAP2, BLOC1S5, SWT1, RTN3, TFDP1, FKBP15, TFDP3, GPLD1,
LSMEM1, AICDA, FAM76A, TCF19, LINC01465, LCORL, PARD3B, CCR6, IKBIP, ZNF197, GPR75, TOMM70, TREML4, HACE1, ADHFE1, GAN, AK5, FUCA1, VAPB, PCDHB6, RBM17, YWHAB, AFG1L, CYP3A4, RBM44,
FLRT2, HECTD2, IL1RAP, IMPG1, GYPE, IL13RA1, GALC, GRHPR, C2CD3, HTR2A, KRTAP1-5, STARD5, GCNT1, CIAO2A, HARS2, MMP21, ATP6V1E1, YAP1, GOT1, RPGR, SLC22A7, TNS3, LTN1, PHF14, TMEM14EP,
IFT70A, ITPR2, C20orf202, PHACTR4, MKX, ATP6V1G1, HACD3, RAB11FIP2, AGTR2, AARD, TEX15, UGT2A3, ZBTB8A, ULK2, ZBTB6, SASS6, DTHD1, C8orf44, HDAC9, METTL14, GSR, SERP1, FAS, SLAMF1, OXR1,
LNX2, TUFT1, SYNJ2BP, XAF1, CFHR4, CFHR3, ODF2L, SHOX, ABCA10, ZBP1, ASCC3, ZBTB10, CISH, MINDY3, TSPAN12, PITPNC1, MTMR4, ZYG11B, PRPF38A, GPM6A, AGL, ALKBH8, ZNF607, SLC22A10, ZMYM4,
PCMT1, ITGAV
